Gene list: PITX2
Species: Homo sapiens
Database: Harmonizome dataset Pathway Commons Protein-Protein Interactions
Description: paired-like homeodomain 2. This gene encodes a member of the RIEG/PITX homeobox family, which is in the bicoid class of homeodomain proteins. The encoded protein acts as a transcription factor and regulates procollagen lysyl hydroxylase gene expression. This protein plays a role in the terminal differentiation of somatotroph and lactotroph cell phenotypes, is involved in the development of the eye, tooth and abdominal organs, and acts as a transcriptional regulator involved in basal and hormone-regulated activity of prolactin. Mutations in this gene are associated with Axenfeld-Rieger syndrome, iridogoniodysgenesis syndrome, and sporadic cases of Peters anomaly. A similar protein in other vertebrates is involved in the determination of left-right asymmetry during development. Alternatively spliced transcript variants encoding distinct isoforms have been described. [provided by RefSeq, Jul 2008] (NCBI Entrez Gene Database, 5308)
Link: http://www.ncbi.nlm.nih.gov/gene/5308
Set type: interacting protein
Association: protein-protein associations from low-throughput or high-throughput protein-protein interaction data
Measurement: association by data aggregation

Genes (332):
ABCA1 ABCA9 ABCB1 ABRA ACACA ACACB ACTC1 ADAMTS20 ADNP AGK AGPAT1 AHNAK AHNAK2 AIFM2 AJAP1 ALPK3 ANLN AP4B1 ARFGAP1 ARG1 ARID4B ARID5B ATM ATP5F1C ATP5PO
ATP6V1D BAHCC1 BICRA BPTF BRD10 BRWD1 BUB1 C4A CACNA1G CALCOCO2 CALD1 CAVIN3 CBFB CCM2L CDC26 CDC37 CDC42EP1 CDK5RAP2 CDV3 CENPV CEP170 CEP55 CFAP91 CFL1 CHAF1B
CKAP4 CLEC11A CLSTN1 CNOT11 CNOT4 CNTN5 CPSF2 CROCC CSF1 CSMD2 CTBP1 CTNNB1 CTR9 CYBA CYP2U1 DACT1 DDX24 DDX47 DDX51 DENND3 DENND6B DHX58 DIP2B DIRAS2 DNAH8
DNAJB12 DPM1 DUSP15 DYNC1LI1 DYNLRB1 EHHADH ELFN1 EP400 EPC1 ERBIN ERP44 ETV3 ETV6 EXOSC1 FAF2 FAM117B FANCM FASTKD1 FERMT3 FLNA FN1 FOSL2 FOXC1 FOXC2 FRMD6
FRMPD4 FZD10 FZR1 GABRR1 GEMIN5 GFPT1 GPR158 GSK3B GTF3C4 H1-1 H2AC4 H2AZ1 H2BC14 H3-3A HADHB HCFC2 HDAC1 HERC5 HIRA HK1 HNRNPC HNRNPK HNRNPU HOXA1 HOXA10
HOXB5 HSD17B4 HSPB1 IGF2BP2 IL16 IL1B IMMT INSM1 ITGAL JUN KALRN KANK2 KARS1 KAT5 KCNG3 KIAA0319 KIF12 KIF20B KLF10 KMT2A LBX2 LCN12 LEF1 LGALS1 LGALS7B
LIMS1 LOX LRP1B LUZP1 MAGEB10 MAGI1 MAP1A MAP3K1 MAP3K5 MAP3K7 MAP7D1 MAST4 MATN4 MAX MCF2L2 MCM4 MCTP2 MED12L MEF2A MFHAS1 MIB1 MIDEAS MRGBP MRPL14 MRTFA
MTRF1 MUC3A MUC5AC MYC MYO18A MYO1D NAIP NAV3 NCOR1 NCOR2 NFIL3 NOMO2 NPC1L1 NPR1 NPTX2 NRDC NRF1 NUCLEOLIN NUP98 OBSCN OPHN1 OTUD4 PADI2 PALD1 PCBP2
PDHA2 PDLIM1 PDLIM4 PDS5B PFDN2 PGD PHF20 PHF6 PKM PLA2G4A PLEKHH1 PLOD2 PML POLG POLR3A POP4 PPA2 PPIP5K2 PPP2R3B PREX2 PRG4 PRKACB PRKAR1B PROP1 PRR11
PRRC2A PSMA3 PSMC1 PSMD2 PTBP1 QPCTL RAB11FIP5 RAD50 RAG1 RALGAPA1 RBFA RBFOX2 RBM10 RBM39 RFC2 RFX7 RIMS2 RPL26L1 RPP30 RPRD2 RPS16 RPS2 RPS21 RPS27L RRM1
RRP1B RUNX1 RUNX2 SACS SAMD9L SBNO2 SDF4 SDHA SEC11C SERPINH1 SETX SGO2 SH3RF1 SHANK2 SHE SIPA1L3 SLC25A10 SMAD3 SMARCA5 SMC6 SMTN SMYD4 SNRPD2 SNRPF SNX19
SPATA31H1 SQOR ST6GALNAC6 SUCLG1 SUCLG2 SYNE1 TAF2 TBL2 TDG TENM2 TEX2 TMEM131L TMPRSS11A TNFRSF18 TNPO1 TNR TNS2 TPH1 TPP1 TRABD2A TRAK1 TRAP1 TRIM25 TRPM1 TRRAP
TUBA4A TUBB3 TUBB6 TUFM TXN UBA1 UBA52 UBTF UQCRFS1 USP10 USP36 USP48 WDFY3 WDR5 WIPF1 XKRX XYLT1 YAF2 YBX1 ZBTB18 ZBTB40 ZC3H18 ZC3H7B ZFHX3 ZNF106
ZNF354B ZNF541 ZNF586 ZNF703 ZNF740 ZNHIT3 ZZEF1
